Organism: Saccharomyces cerevisiae S288C
Source: Saccharomyces Genome Database phenotype annotations

Genes whose perturbation gives this phenotype (7):
- DNL4 (DNA ligase (ATP) DNL4): null, classical genetics PMID:17923397
- RAD52 (recombinase RAD52): null, classical genetics PMID:17923397
- MRE11 (MRX complex nuclease subunit): null, classical genetics PMID:17923397
- RAD50 (MRX complex DNA-binding subunit): null, classical genetics PMID:17923397
- XRS2 (Xrs2p): null, classical genetics PMID:17923397
- SAE2 (ssDNA endodeoxyribonuclease SAE2): null, classical genetics PMID:17923397
- YKU70 (ATP-dependent DNA helicase YKU70): null, classical genetics PMID:17923397

Phenotype: resistance to chemicals: decreased (chromium(6+))
Parent terms: is a resistance to chemicals: decreased
